single-stranded DNA binding
Nakaseomyces glabratus CBS 138, Gene Ontology annotations

Binding to single-stranded DNA.

Identifier: GO:0003697
Synonyms: ssDNA binding
Parent terms: is a DNA binding
Child terms with annotated genes: DNA/DNA annealing activity (4)
Aspect: molecular function
Evidence codes: IEA electronic annotation

Genes annotated directly: contributes to, IEA (6):
- CAGL0D05258g
- CAGL0L12188g
- CAGL0M01408g
- CAGL0J06424g
- CAGL0C03135g
- CAGL0M09559g

Genes annotated directly: enables, IEA (9):
CAGL0K08932g CAGL0G10109g CAGL0F05797g CAGL0K00913g CAGL0G06666g RTF1 CAGL0H05071g CAGL0F08327g CAGL0K03575g

Further genes annotated to more specific terms (1):
CAGL0L11198g
